# RPA2

Organism: Homo sapiens
Source: Enrichr library BioPlex 2017
Set type: proteins that physically interact with the named protein or belong to its complex
Resource: http://bioplex.hms.harvard.edu/

Genes (11):
PARP1 RPA3 XRCC1 SUPT16H CETN2 XPC HMCES RPA1 SSRP1 LIG3 PARP2
